Phenotype: Follicular bronchiolitis
Species: Homo sapiens
Database: Human Phenotype Ontology gene annotations
Description: Follicular bronchiolitis is a polyclonal hyperplasia of bronchiolar associated lymphoid tissue characterized by the is characterized by the development of lymphoid follicles with germinal centers in walls of the small airways.
Identifier: HP:0033583
Parent terms: is a Pulmonary interstitial lymphocyte infiltration

Genes with this phenotype in their diseases (1):
- TRAF3 (TNF receptor associated factor 3): immunodeficiency 132B (OMIM:621096, 1/9)
